Relations of Homo sapiens USP27X in curated interaction databases, through Pathway Commons

USP27X interacts with ATXN7 (BioGRID) [PMID 24981860]; ATXN7L1 (BioGRID) [PMID 33961781]; ATXN7L2 (BioGRID) [PMID 24981860]; ATXN7L3 (IntAct/BioGRID) [PMID 24981860, 26186194, 28514442, 33961781]; BCL2L11 (BioGRID) [PMID 27013495, 35044632]; BLK (BioGRID) [PMID 36736316]; CASP8 (BioGRID) [PMID 35044632]; CCND1 (BioGRID) [PMID 36001804]; CCNE1 (BioGRID) [PMID 29497124]; CGAS (BioGRID) [PMID 31534008]; DTX1 (BioGRID) [PMID 35044632]; ENY2 (BioGRID) [PMID 24981860]; ITCH (BioGRID) [PMID 35044632]; KAT2B (BioGRID) [PMID 24981860]; KLF8 (IntAct/BioGRID) [PMID 35140242]; KLHL20 (BioGRID) [PMID 26186194, 33961781]; MYC (BioGRID) [PMID 36424410]; PLEKHA4 (BioGRID) [PMID 31091453]; RIPK1 (BioGRID) [PMID 35044632]; SGF29 (IntAct/BioGRID) [PMID 24981860]; SH3KBP1 (IntAct/BioGRID) [PMID 28514442, 31980649, 33961781]; SUPT20H (BioGRID) [PMID 24981860]; SUPT3H (BioGRID) [PMID 24981860]; SUPT7L (BioGRID) [PMID 24981860]; TACSTD2 (BioGRID) [PMID 33961781].
USP27X interacts with TADA1 (BioGRID) [PMID 24981860]; TADA2B (BioGRID) [PMID 24981860]; TADA3 (BioGRID) [PMID 24981860]; TAF5L (BioGRID) [PMID 24981860]; TAF6L (BioGRID) [PMID 24981860]; TAF9 (BioGRID) [PMID 24981860]; TAF9B (BioGRID) [PMID 24981860]; TRIM28 (BioGRID) [PMID 35044632]; TRRAP (BioGRID) [PMID 24981860]; UBC (BioGRID) [PMID 27013495, 29576527]; USP22 (IntAct/BioGRID) [PMID 19615732, 24981860]; USP51 (BioGRID) [PMID 24981860, 33961781].